Organism: Drosophila melanogaster
Source: TFLink, small- and large-scale evidence

Targets (805):
CG32263-RA, Pglym78, NTPase, RpL10, eIF1, AlaRS-m, GlcAT-S, Phf7, betaTub60D, RpL14, CG8500, Chrac-14, CG4074, CG7394, CheB93b, Grip84, Atpalpha, Tsp3A, Pof, Cap-D3, Nopp140, Rrp5, CG9300, Nelf-A, CG46311,
ND-B18, shn-RC, Nup44A, Dlg5, Nelf-E, lilli, Tailor, CG13560-RA, CG32306-RD, msn, Ntmt, solo, bbg-RC, CG12851, sp3, mus201, Fer1HCH-RB, pdm3, snRNP-U1-70K, dhd, Mtap, CG9577, cindr, Fkbp39, Fer2LCH,
CG6785, CG17544, Wdr62, CG6766, CG14339, CG14762, unc-104, Rtnl1-RD, CG31998, RpS7, trbd, Hsp70Ba, msl-1, RpS23, CG1532, ACC, Rabex-5, CG32017, HPS1, Mpcp2, Set2, Cap-D3-RA, p190, RhoGAP18B-RD, CG13886,
RabGGTa, SH3PX1, Patj, hiw, KLHL18, pico, Drp1, aus, CG13806, Glyp, Anp32a, CG18011, Git, Pgk, TfIIS, BcDNA.GH03108, CG9667, Sfmbt, wapl, vig, CG11145, pnut, MtnA, RnpS1, sowah,
T48, bark, RpL23A, CG32521-RA, pan, Tpi, Alg13, Tm1, GatB, CG15877, bonsai, CG43759, Gnpat, RpL36A, Axn, car, Idh-RC, ras, AdipoR, jagn, Ald1, apt, CG17838-RE, Osbp, CG1998,
LeuRS-m, CG32483, frtz, CHES-1-like-RA, CG7881, eff, CG2993, CG3918, YME1L, Syp, HIPP1, CG12560, Ubc6, Trp1, CG17681-RA, fz, tara, Apc, CG33960-RB, Tdg, CG10602, mRpS21, CG1910, RpS19b, Vha100-2,
CHES-1-like, CG31064-RE, HmgZ, l(2)k09022, Tgi, CG13088, Mau2, CG2790, CG14478, kcc, dom, Rpp14b, CG13775, tko, CG7950, CG42568, mura, ABCB7, koko, Dhc64C, mRpL35, dati, Brca2, Ltn1, CG3358,
CG8001, RpL15, CaMKII, CG10026, Adk3, sgg, CG13560, fal, Trc8, eRF3, lace, Sec63, Spn88Eb, RpS26, wuho, GCC185, eIF2Bepsilon, CG10147, drongo, Nuak, BcDNA.GH08789, bys, CG30020, Pax-RF, Sf3b3,
dsx, jim, BCL7-like, CG10355, eyg-RA, CG6006, Idh, BRWD3, Fib, CG34359-RC, CG3594, Diap1, CG4970, mri, Unc-115a, pk, Ilk, muskelin, mRpL11, CG3894, Psc, jumu, CG33155, CG34200, Cyp1,
CG12010, vg, Tango5, CG8314, CG4238, Myd88, CG13484, colt, Polr2F, atl, Fhos, mt:ND5, CG4927, toy, CG11964, CG15528, Gp150-RC, trol, CG8249, Nacalpha, CG10727, beat-IIIc, CG43163, CG4186, CG7168,
Ythdc1, CG31064, GEFmeso, RhoGAP18B, Tlk, egg, CG14561, Tsp66E, asrij, ABCB7-RA, eIF2alpha, PolrMT, CG13775-RA, CG2321, RpL28, CG33228-RA, CG4199, lola, spd-2, CG14762-RA, dock, Der-1, Sox100B-RA, ecd, RpL41,
mthl14, Moca-cyp, Mbs-RA, CG42340, RpL8, senju, UQCR-C1, msi-RB, CG4612, NFAT, RpS20, TfIIB, drongo-RC, CG11352-RD, SmE, sl, RpS8, SelR, Syx17, PlexB, RanGAP, Gfat2, Zip102B, CG5116, CG5112,
Syx13, sdt, sicily, Mbs, Sucb-RA, Sin3A, Sras, Uch-L5, jvl, CG8132, ABCB7-RB, CG34317-RA, HIP-R, Nup205, Polr1E, CG3589, CG1764, r-l, MED6, Gmap, CG5292, Dscam1, chrb, shn, IntS14,
nemy, Galk, agt, RpL31, Top3beta, CG3626, CG4611, CG33792, Ip259, Chchd2, CG5149, ced-6, robo2, CG3349, CG3364, dmt, PolA2, dve, CG12974, L, RagC-D, Rassf, MYPT-75D, CG44325, wech,
Tpc1, galectin-RA, CG9008, CG42238-RA, CG12849, CG14755-RA, cenB1A-RB, Svil, cib, superdeath, CG6922, rgn, CG13917, LanA, fs(2)ltoPP43-RA, CG1142, D12, Myo61F, Thd1-RA, nub, ebd1, CG33116, CG42680, Dgkepsilon, CG33170,
CG14352, Galphai, CG4496, Ocrl, Mvl, JhI-21, CG3862, RpS5a, NaCP60E, ox, CG12929-RA, ph-d, Oda, CG7017, CG33228, Mmp1, Nab2, ph-d-RB, CG33232-RA, raskol, prage, park, ocm, C15, jog-RB,
CG11779, LysB, Cht2, Dronc, Elp2, Tmhs, Dyrk2, CG2159, alt, CG5674, cno, CG5087, Rtnl1, Pde8, sktl, spag, mlt, Adss, Snp, CG32541-RA, Ciao1, CG6685, RpS27A, Idh3b, CG7227,
CG42238, sgll, fs(2)ltoPP43-RB, NetA, CG5989, Dolk, RabX6, CG4592, CG5080, CG11360, del, Atxn7, E(bx), CG9143, CG8054, Gp150, CG6282, Mmp1-RC, CG4884, Mthfs, MED26, Hph, Pef, Mrp4, eyg,
IP3K2, CG13220, CG8389, Kif3C, tun, CG4198, Srp54k, milt, mmy, Kebab, CG12236, CG11963-RB, PXo, rtet, CG32194, CG16787, bab2, RpS3A, CG31998-RA, UQCR-Q, dre4, Mgat2, CG5880, ken, CCT5,
kuz, eas, Dis3, rho-7, CHES-1-like-RB, FASN1, DnaJ-60, RpL24-like, DCTN4-p62, egl, CG3085, Droj2, Ric, CG5953, CG30394, Ndf, Ptp10D, Fitm, HtrA2, Asph, CG14929-RA, unc, Trp1-RB, mub, CG11779-RB,
MCU, CG12848, CG32221, ci, Vha68-2, B52, CG15445, Alg3, RpS9, IP3K1-RA, jing, RpL7-like, CG31232, Pax, CG12929-RB, CG17271, ftz-f1, CG17807, Cdk9, CG31729, Gbeta76C, Adar, l(2)not2, Bet5, CG42488,
Alp12, Rad23, CG32782-RC, mEFTs, CG7029, CG3902, Sox102F, Tapdelta, Taf1, pzg, Pur-alpha, CG34132, CG5885, Sap47, RpL26, CG11779-RA, mRpL53, CG15514, JIL-1, CG7120, drl, Eip75B, CG10479, nrm, CG8298,
Meltrin, TrxT, Top1, CG11882, dmpd, CG17746, MFS10, AIMP1, CG34164, p38b, CG11198-RA, Seipin, Top2, CG3061, Fem-1, Bulli, rho, syndapin, CG7148, smg, CAP, spn-A, alphaTub84B, CG13088-RA, RpS28a,
Apl, Targ3, mfr, dmrt93B, TER94, whd, IP3K1, bbg, apt-RB, CG18659, ida-RA, Dis3-RA, ap, Hydr1, trsn, N, ema, TyrRS-m, Eip74EF, eIF3h, wg, TTLL12, CG6001, CG42788, CG5439,
ScsbetaG, galectin, CycC, CG13912, Rala, pst-RE, ash2, Wdr37, mTTF, Cct5-RB, CG33230, Frl, CG8036, CG15717, CG33484-RA, Ufd1, srp, Gen, for, CG33170-RA, CG7943, Mdh2, PpN58A, cnc, CG6465,
CG33144, CG34424-RA, Naa80, l(3)80Fg, Tsc1, MFS15, stwl, CG9599, caup, rut, SCaMC, Orc4, Tpst, Snx3, Eip63E, CG17681, Jasper, CG31522-RD, Gdap2, vas, Lcp9, opa, Prosbeta5, Arl4, drongo-RE,
primo-1, CG3407, Mitofilin, alpha-catenin-related-RA, Rs1, Setx, ida, Sym, Megf8, Spps, PEK, Mmp1-RD, alpha-Catr, RpL34b, Akt, Aprt, Sirup, CG12010-RB, en, Ufc1, lobo, Sema2b, Dhc36C, Fer1HCH, CG12214-RB,
RpL30, CG11872-RA, sick, HINT1, InR, CG5276, CG9590, Pex19, ro, BNIP3, Polr1D, nero, Nsf2, VhaM9.7-c, Vha55, CG13800-RA, MED10, HIP, Rca1, Mnt, CG16718-RB, trc, sdt-RB, pxb, gudu,
Hs2st, Eaf, NaPi-III, dikar, CheB93b-RA, eIF3f1, UQCR-C2, Argp, msi, Cyfip, CG11362, Sec15, vsg, Su(z)2, CG18659-RA, Hrb87F, kal-1-RA, Socs36E, XNP, Tsp86D, mRpL13, Wsck, CG4598, RNASEK, CG3009,
CG7011, CG8765, spg, fs(2)ltoPP43, bcn92, CG5131, Nap1, ScsbetaA, PDCD-5, CG31798, CG2006, mid, CG32717-RA, pHCl-1, CG10949, CG30089, dgo, pst, RpL22, CG11145-RA, RpL32, CG4806, CG13501, CG1628, AGO1,
puml, CG6329, RpL27A, mura-RC, CG9175, Ptx1, Men-b, CG11870-RC, Mnr, U3-55K, Cam, Dfd, lolal, yrt, CrebA, Rnf11, GCS2beta, sty, br, CG31522, mthl10, Drat, ey, Rpp14a, Amph,
tlk-RC, CG8180, Bug22, CG6254, CG17838-RF, Crk, B4, CenB1A, CG11788, stx, subdued, CG10444, RpL12, trh, CG12929, Pgant6, bcd, Appl, Sox100B, PIG-B, zormin, Fic, Arc1, PAN2, mus301,
Kal1, Jarid2, ec, Indy, CG4293

Transcription factor: wds (will die slowly)
